Organism: Xenopus tropicalis
Source: Alliance of Genome Resources disease annotations
Evidence codes: IEA electronic annotation

Associated genes (2):
- duox2 (dual oxidase 2): marker via orthology, IEA based on DUOX2 (Hsa)
- duox1 (dual oxidase 1): marker via orthology, IEA based on DUOX2 (Hsa)

Disease: cholera
A primary bacterial infectious disease that is described as an acute, diarrheal illness caused by infection of the intestine with the bacterium Vibrio cholerae, which is characterized by profuse watery diarrhea, vomiting, leg cramps, circulatory collapse and shock.
Identifier: DOID:1498
Synonyms: cholera due to Vibrio cholerae; choleras; cholera - Vibrio cholerae; Vibrio cholerae
Parent terms: is a primary bacterial infectious disease; is a Vibrio Infections
